Organism: Homo sapiens
Source: Gene Ontology annotations
Aspect: biological process
Evidence codes: IEA electronic annotation; TAS traceable author statement

Genes annotated directly (1):
- TXNRD2 (thioredoxin reductase 2): involved in, TAS PMID:10455115; IEA

Further genes annotated to more specific terms (17):
- ADPRS (ADP-ribosylserine hydrolase)
- APOA4 (apolipoprotein A4)
- ATP7A (ATPase copper transporting alpha)
- CCS (copper chaperone for superoxide dismutase)
- CYGB (cytoglobin)
- MB (myoglobin)
- MT3 (metallothionein 3)
- NOS3 (nitric oxide synthase 3)
- NQO1 (NAD(P)H quinone dehydrogenase 1)
- PARK7 (Parkinsonism associated deglycase)
- PRDX1 (peroxiredoxin 1)
- PRDX2 (peroxiredoxin 2)
- SOD1 (superoxide dismutase 1)
- SOD2 (superoxide dismutase 2)
- SOD3 (superoxide dismutase 3)
- UCP2 (uncoupling protein 2)
- UCP3 (uncoupling protein 3)

GO term: response to oxygen radical
Any process that results in a change in state or activity of a cell or an organism (in terms of movement, secretion, enzyme production, gene expression, etc.) as a result of an oxygen radical stimulus. An oxygen radical is any oxygen species that carries a free electron; examples include hydroxyl radicals and the superoxide anion.
Identifier: GO:0000305
Parent terms: is a response to reactive oxygen species
Child terms with annotated genes: response to superoxide (17); cellular response to oxygen radical (15)
